Organism: Homo sapiens
Source: Harmonizome dataset Reactome Pathways 2014
Set type: pathway

Genes (42):
- ALAS1 (5'-aminolevulinate synthase 1)
- ATF2 (activating transcription factor 2)
- ATP5F1B (ATP synthase F1 subunit beta)
- CALM1 (calmodulin 1)
- CAMK4 (calcium/calmodulin dependent protein kinase IV)
- CARM1 (coactivator associated arginine methyltransferase 1)
- CHD9 (chromodomain helicase DNA binding protein 9)
- CREB1 (cAMP responsive element binding protein 1)
- CREBBP (CREB binding lysine acetyltransferase)
- CYCS (cytochrome c, somatic)
- ESRRA (estrogen related receptor alpha)
- GABPA (GA binding protein transcription factor subunit alpha)
- GABPB1 (GA binding protein transcription factor subunit beta 1)
- HCFC1 (host cell factor C1)
- HDAC3 (histone deacetylase 3)
- HELZ2 (helicase with zinc finger 2)
- MED1 (mediator complex subunit 1)
- MEF2C (myocyte enhancer factor 2C)
- MEF2D (myocyte enhancer factor 2D)
- MTERF1 (mitochondrial transcription termination factor 1)
- NCOA1 (nuclear receptor coactivator 1)
- NCOA2 (nuclear receptor coactivator 2)
- NCOA6 (nuclear receptor coactivator 6)
- NCOR1 (nuclear receptor corepressor 1)
- NR1D1 (nuclear receptor subfamily 1 group D member 1)
- NRF1 (nuclear respiratory factor 1)
- POLG2 (DNA polymerase gamma 2, accessory subunit)
- POLRMT (RNA polymerase mitochondrial)
- PPARA (peroxisome proliferator activated receptor alpha)
- PPARGC1A (PPARG coactivator 1 alpha)
- PPARGC1B (PPARG coactivator 1 beta)
- PPRC1 (PPARG related coactivator 1)
- RXRA (retinoid X receptor alpha)
- SIRT3 (sirtuin 3)
- SMARCD3 (SWI/SNF related BAF chromatin remodeling complex subunit D3)
- SSBP1 (single stranded DNA binding protein 1)
- TBL1X (transducin beta like 1 X-linked)
- TBL1XR1 (TBL1X/Y related 1)
- TFAM (transcription factor A, mitochondrial)
- TFB1M (transcription factor B1, mitochondrial)
- TFB2M (transcription factor B2, mitochondrial)
- TGS1 (trimethylguanosine synthase 1)

Gene list: Transcriptional activation of mitochondrial biogenesis
Link: http://www.reactome.org/PathwayBrowser/#/R-HSA-2151201
